# melanosome

Organism: Homo sapiens
Source: Harmonizome dataset GO Cellular Component Annotations 2025
Set type: cellular component
Association: gene-cellular component associations from curated gene annotations
Measurement: association by literature curation

A tissue-specific, membrane-bounded cytoplasmic organelle within which melanin pigments are synthesized and stored. Melanosomes are synthesized in melanocyte cells. (Gene Ontology, GO_0042470)

Genes (32):
ABCB6 APOE ATP7A BACE2 CTNS DCT GCHFR GPR143 HPS4 ITGB3 MFSD12 MLANA MREG MYO5A OCA2 PMEL RAB17 RAB27A RAB27B RAB29 RAB32 RAB38 RAB9A SGSM2 SLC45A2
SYTL1 SYTL2 TH TMEM33 TPCN2 TYR TYRP1

Link: http://amigo.geneontology.org/amigo/term/GO:0042470
